atrioventricular valve morphogenesis (GO:0003181)
Homo sapiens, miEAA, GO Annotations indirect mature

microRNAs (462):
hsa-miR-6716-5p, hsa-miR-1304-3p, hsa-miR-519d-3p, hsa-miR-6761-3p, hsa-miR-197-3p, hsa-miR-4438, hsa-miR-202-5p, hsa-miR-1277-3p, hsa-miR-423-3p, hsa-miR-765, hsa-miR-6513-5p, hsa-miR-4726-3p, hsa-miR-6826-3p, hsa-miR-6884-5p, hsa-miR-145-5p, hsa-miR-181a-5p, hsa-miR-204-5p, hsa-miR-4676-3p, hsa-miR-3944-5p, hsa-miR-33a-3p, hsa-miR-576-5p, hsa-miR-4260, hsa-miR-6873-3p, hsa-miR-125b-1-3p, hsa-miR-5196-3p,
hsa-miR-26a-5p, hsa-miR-4430, hsa-miR-424-5p, hsa-miR-4284, hsa-miR-7849-3p, hsa-miR-103a-3p, hsa-miR-374c-3p, hsa-miR-30d-5p, hsa-miR-3978, hsa-miR-4263, hsa-miR-215-5p, hsa-miR-6806-5p, hsa-miR-200a-5p, hsa-miR-196b-5p, hsa-miR-200c-3p, hsa-miR-610, hsa-miR-6736-3p, hsa-miR-433-3p, hsa-miR-3924, hsa-miR-181d-5p, hsa-let-7g-5p, hsa-miR-19a-3p, hsa-miR-122-5p, hsa-miR-3074-5p, hsa-miR-106b-5p,
hsa-miR-6077, hsa-miR-6819-5p, hsa-miR-942-5p, hsa-miR-590-5p, hsa-miR-4463, hsa-miR-27a-3p, hsa-miR-551b-5p, hsa-miR-208a-5p, hsa-miR-4458, hsa-miR-485-5p, hsa-miR-449b-5p, hsa-miR-6081, hsa-miR-655-3p, hsa-miR-378e, hsa-miR-935, hsa-miR-142-3p, hsa-miR-543, hsa-miR-30a-3p, hsa-miR-3135b, hsa-miR-4291, hsa-miR-130a-3p, hsa-miR-7977, hsa-miR-219a-5p, hsa-miR-7515, hsa-miR-4664-5p,
hsa-miR-34b-3p, hsa-miR-574-5p, hsa-miR-6755-5p, hsa-miR-665, hsa-miR-92b-3p, hsa-miR-335-3p, hsa-miR-186-5p, hsa-miR-153-5p, hsa-miR-211-5p, hsa-miR-3122, hsa-miR-505-3p, hsa-miR-6722-3p, hsa-miR-4772-3p, hsa-miR-409-3p, hsa-miR-548bb-3p, hsa-miR-651-5p, hsa-miR-147a, hsa-miR-548as-3p, hsa-miR-200b-3p, hsa-miR-608, hsa-miR-6856-5p, hsa-miR-5197-3p, hsa-miR-761, hsa-miR-4688, hsa-miR-200a-3p,
hsa-miR-6783-5p, hsa-miR-25-5p, hsa-miR-3130-5p, hsa-miR-3666, hsa-miR-6893-5p, hsa-miR-1252-3p, hsa-let-7b-5p, hsa-miR-631, hsa-miR-6739-5p, hsa-miR-7152-5p, hsa-miR-4679, hsa-miR-3074-3p, hsa-miR-497-5p, hsa-miR-191-5p, hsa-miR-7975, hsa-miR-190a-3p, hsa-miR-627-3p, hsa-miR-4755-5p, hsa-miR-4671-3p, hsa-miR-3913-5p, hsa-miR-4768-3p, hsa-miR-19b-3p, hsa-miR-4650-3p, hsa-miR-519c-3p, hsa-miR-196a-5p,
hsa-miR-548h-3p, hsa-miR-1272, hsa-miR-107, hsa-miR-486-3p, hsa-miR-6867-5p, hsa-miR-7159-5p, hsa-miR-548au-3p, hsa-miR-148a-3p, hsa-miR-515-5p, hsa-miR-129-5p, hsa-miR-93-3p, hsa-miR-301a-3p, hsa-miR-30b-5p, hsa-miR-103a-2-5p, hsa-miR-550b-2-5p, hsa-miR-6840-3p, hsa-miR-4668-5p, hsa-miR-495-3p, hsa-miR-488-3p, hsa-miR-5571-3p, hsa-miR-218-2-3p, hsa-miR-6812-5p, hsa-miR-146a-5p, hsa-miR-4446-5p, hsa-miR-4799-5p,
hsa-miR-6855-5p, hsa-miR-142-5p, hsa-miR-16-5p, hsa-miR-548ah-5p, hsa-miR-34a-5p, hsa-miR-19b-2-5p, hsa-miR-6818-3p, hsa-miR-208b-5p, hsa-miR-19a-5p, hsa-miR-4482-5p, hsa-miR-4732-5p, hsa-miR-4709-3p, hsa-miR-23a-5p, hsa-miR-510-3p, hsa-miR-922, hsa-miR-106b-3p, hsa-miR-3120-5p, hsa-miR-4733-5p, hsa-miR-4638-5p, hsa-miR-6741-3p, hsa-miR-4690-3p, hsa-miR-452-5p, hsa-miR-940, hsa-miR-3153, hsa-miR-4324,
hsa-miR-6766-3p, hsa-miR-499a-3p, hsa-miR-7-1-3p, hsa-miR-6764-5p, hsa-miR-3609, hsa-miR-29c-3p, hsa-miR-3689b-5p, hsa-miR-378d, hsa-let-7c-5p, hsa-miR-181c-5p, hsa-miR-526b-3p, hsa-miR-6737-5p, hsa-miR-183-5p, hsa-miR-4651, hsa-miR-504-3p, hsa-miR-545-3p, hsa-miR-302b-5p, hsa-miR-32-5p, hsa-miR-200b-5p, hsa-miR-4782-3p, hsa-miR-384, hsa-miR-7151-3p, hsa-miR-135b-5p, hsa-miR-5006-3p, hsa-miR-514b-3p,
hsa-miR-6832-3p, hsa-miR-450a-1-3p, hsa-miR-623, hsa-miR-6787-3p, hsa-miR-6078, hsa-miR-548z, hsa-miR-3655, hsa-miR-378f, hsa-miR-3170, hsa-miR-9-5p, hsa-miR-5695, hsa-miR-370-3p, hsa-miR-375-3p, hsa-miR-378i, hsa-miR-3148, hsa-miR-5009-5p, hsa-miR-1972, hsa-miR-7157-5p, hsa-miR-6756-5p, hsa-miR-2052, hsa-miR-363-3p, hsa-miR-1185-1-3p, hsa-miR-378a-3p, hsa-miR-6871-3p, hsa-miR-3200-5p,
hsa-miR-30e-3p, hsa-miR-296-5p, hsa-miR-17-5p, hsa-miR-6165, hsa-miR-1343-3p, hsa-miR-450a-2-3p, hsa-miR-10b-5p, hsa-miR-4661-3p, hsa-miR-494-3p, hsa-miR-4470, hsa-miR-4485-5p, hsa-miR-372-3p, hsa-miR-4763-3p, hsa-miR-4469, hsa-miR-4279, hsa-miR-3929, hsa-miR-4254, hsa-miR-4316, hsa-miR-34c-5p, hsa-miR-520a-3p, hsa-miR-378b, hsa-miR-17-3p, hsa-let-7f-5p, hsa-miR-30c-5p, hsa-miR-582-5p,
hsa-miR-4445-5p, hsa-miR-5092, hsa-miR-1909-3p, hsa-miR-6892-3p, hsa-miR-379-5p, hsa-miR-3529-5p, hsa-miR-4764-3p, hsa-miR-4693-5p, hsa-miR-361-5p, hsa-miR-4699-3p, hsa-miR-508-3p, hsa-miR-137-3p, hsa-miR-326, hsa-miR-218-5p, hsa-miR-4436b-5p, hsa-miR-302c-3p, hsa-miR-595, hsa-miR-216a-5p, hsa-miR-410-3p, hsa-miR-423-5p, hsa-miR-20b-5p, hsa-miR-1180-3p, hsa-miR-30a-5p, hsa-miR-542-3p, hsa-miR-2276-3p,
hsa-miR-30d-3p, hsa-miR-646, hsa-miR-3065-5p, hsa-miR-6818-5p, hsa-miR-378c, hsa-miR-93-5p, hsa-miR-548u, hsa-miR-4704-3p, hsa-miR-203b-3p, hsa-miR-500b-3p, hsa-miR-95-5p, hsa-miR-23b-5p, hsa-let-7e-5p, hsa-miR-192-5p, hsa-miR-3661, hsa-miR-548c-3p, hsa-miR-339-3p, hsa-miR-550b-3p, hsa-miR-3184-5p, hsa-miR-3659, hsa-miR-642a-5p, hsa-miR-661, hsa-miR-6890-5p, hsa-miR-130b-3p, hsa-miR-499b-3p,
hsa-miR-5688, hsa-miR-92a-3p, hsa-miR-143-5p, hsa-miR-625-5p, hsa-miR-199a-5p, hsa-miR-1307-3p, hsa-miR-630, hsa-miR-6800-3p, hsa-miR-7162-3p, hsa-miR-5590-3p, hsa-miR-4695-3p, hsa-miR-144-3p, hsa-miR-365a-3p, hsa-let-7d-5p, hsa-miR-570-3p, hsa-miR-6080, hsa-miR-4310, hsa-miR-3615, hsa-miR-1276, hsa-miR-5088-3p, hsa-miR-18a-5p, hsa-miR-139-5p, hsa-miR-4716-5p, hsa-miR-7-5p, hsa-miR-3689f,
hsa-miR-23b-3p, hsa-miR-6770-5p, hsa-miR-548ac, hsa-miR-21-5p, hsa-miR-214-3p, hsa-miR-6783-3p, hsa-miR-422a, hsa-miR-601, hsa-miR-5011-5p, hsa-miR-128-3p, hsa-miR-1910-3p, hsa-miR-7155-5p, hsa-miR-2276-5p, hsa-miR-7160-5p, hsa-miR-335-5p, hsa-miR-3154, hsa-miR-5685, hsa-let-7a-5p, hsa-miR-100-5p, hsa-miR-6880-3p, hsa-miR-3689a-5p, hsa-miR-4638-3p, hsa-miR-4650-5p, hsa-miR-3690, hsa-miR-342-5p,
hsa-miR-3662, hsa-miR-2682-5p, hsa-miR-3927-3p, hsa-miR-331-5p, hsa-miR-876-3p, hsa-miR-4712-5p, hsa-miR-7161-5p, hsa-miR-27b-3p, hsa-miR-490-5p, hsa-miR-338-3p, hsa-miR-548d-3p, hsa-miR-1207-3p, hsa-miR-6499-5p, hsa-miR-7-2-3p, hsa-miR-1277-5p, hsa-miR-4793-5p, hsa-miR-1185-2-3p, hsa-miR-4796-3p, hsa-miR-30e-5p, hsa-miR-887-3p, hsa-miR-4722-5p, hsa-miR-101-3p, hsa-miR-5698, hsa-miR-519e-5p, hsa-miR-7112-5p,
hsa-miR-3652, hsa-miR-301b-3p, hsa-miR-4500, hsa-miR-1227-3p, hsa-miR-1827, hsa-miR-6743-5p, hsa-miR-1207-5p, hsa-miR-3619-5p, hsa-miR-5682, hsa-miR-373-3p, hsa-miR-1253, hsa-miR-3133, hsa-miR-6499-3p, hsa-miR-20a-5p, hsa-miR-770-5p, hsa-miR-6794-5p, hsa-miR-4761-5p, hsa-miR-144-5p, hsa-miR-4478, hsa-miR-5572, hsa-miR-141-3p, hsa-miR-668-5p, hsa-miR-4678, hsa-miR-302d-5p, hsa-miR-106a-5p,
hsa-miR-519d-5p, hsa-miR-1247-3p, hsa-miR-449a, hsa-miR-181b-5p, hsa-miR-3529-3p, hsa-miR-378h, hsa-miR-6838-5p, hsa-miR-6758-3p, hsa-miR-619-3p, hsa-miR-202-3p, hsa-miR-4295, hsa-miR-3679-3p, hsa-miR-24-3p, hsa-miR-658, hsa-miR-302b-3p, hsa-miR-26b-5p, hsa-miR-1915-3p, hsa-miR-148b-3p, hsa-miR-6758-5p, hsa-miR-4716-3p, hsa-miR-153-3p, hsa-miR-519a-3p, hsa-miR-514a-3p, hsa-miR-6511a-5p, hsa-miR-4649-3p,
hsa-miR-6808-5p, hsa-miR-4511, hsa-miR-6733-5p, hsa-miR-98-5p, hsa-miR-4451, hsa-miR-19b-1-5p, hsa-miR-195-5p, hsa-miR-29a-3p, hsa-miR-449c-5p, hsa-miR-100-3p, hsa-miR-585-5p, hsa-miR-34b-5p, hsa-let-7f-2-3p, hsa-miR-454-3p, hsa-miR-6831-5p, hsa-miR-15a-5p, hsa-let-7i-5p, hsa-miR-519b-3p, hsa-miR-6890-3p, hsa-miR-6766-5p, hsa-miR-544b, hsa-miR-6832-5p, hsa-miR-892c-3p, hsa-miR-302d-3p, hsa-miR-1200,
hsa-miR-193a-3p, hsa-miR-15b-5p, hsa-miR-3178, hsa-miR-3689e, hsa-miR-6850-3p, hsa-miR-6747-5p, hsa-miR-606, hsa-miR-135a-5p, hsa-miR-29b-3p, hsa-miR-6777-3p, hsa-miR-8058, hsa-miR-887-5p
